# protein-lysine N-methyltransferase activity (GO:0016279)

Organism: Saccharomyces cerevisiae
Source: YeastEnrichr library GO Molecular Function 2018
Set type: genes annotated to a Gene Ontology molecular function

Genes (12):
- RKM3 (protein-lysine N-methyltransferase)
- EFM4 (Efm4p)
- SET1 (histone methyltransferase SET1)
- EFM2 (S-adenosylmethionine-dependent methyltransferase)
- RKM1 (protein-lysine N-methyltransferase)
- NNT1 (S-adenosylmethionine-dependent methyltransferase)
- EFM5 (protein-lysine N-methyltransferase)
- EFM1 (protein-lysine N-methyltransferase)
- RKM4 (ribosomal lysine N-methyltransferase)
- EFM3 (protein-lysine N-methyltransferase)
- CTM1 (cytochrome c lysine N-methyltransferase)
- RKM2 (protein-lysine N-methyltransferase)
